Set: Parasubiculum
Species: Mus musculus
Database: Enrichr library Allen Brain Atlas
Set type: genes expressed above or below the brain average in a brain structure
Resource: http://www.brain-map.org/

Up-regulated or higher (439):
Agbl3, Zswim3, Lrrc19, Fabp6, Gemin4, Gabra5, Tmc6, Ankrd17, Slc25a47, St3gal1, Cmklr2, Mdp1, Itln1, Exoc3l, Tle4, Elf1, ZNF595, Rassf2, C16ORF92, Arsi, Arhgap19, Zg16, Cdrt4, Rnase11, Nras,
Agpat2, Cpa6, Adgra3, Cnn1, Tmco5a, Cth, Frem2, Cst11, Slamf1, Or2t1, Rhbg, Dppa2, Pgm2, Crx, Kctd2, C10ORF32, Parp14, Ccin, Lhx4, Mybpc3, Wfdc9, Nfix, Gpr33, Tmem44, Ubxn2b,
Ccdc63, Esco2, C3ar1, Nr4a2, Clec12a, Naa16, Trim42, Rhcg, Icmt, Cercam, Ntsr1, Stard6, Trps1, Espnl, Gpd2, Ciita, Opn1mw, Samd7, Aldob, Ccnd3, Or5ar1, Lrrc8b, Loxl2, Creb5, Lgals4,
Vezf1, Lrrc25, Atp12a, Aebp1, Cutc, Pcdhb4, Ccrl2, Tekt5, Dkk3, Gng12, Csf3r, Lrtm1, Slc17a4, Il24, Adam17, COMMD3-BMI1, Lipm, Slc14a2, Trmt9b, Arhgef19, Hsd17b6, Fgfrl1, Gnpnat1, Ptpn7, S100g,
Cip2a, C1ORF56, Pth1r, Acot8, Plcxd3, Egfr, Efemp1, Thbd, Itih5, Cdc25c, Msr1, Foxd3, Fbln1, Trhde, Nrk, E2f8, Klf5, Lcn6, Gpc6, Ushbp1, Tox, Slc16a12, Spatc1, Opn1sw, Foxd1,
Ahnak, Top2b, Or6a2, Rras2, Nfe2, Tekt3, Bdh2, Amdhd1, Npy1r, Cdc14a, Fam13c, Bmp3, Esyt3, Spint1, Cdh20, Dsc3, Wt1, Adcy8, Scnn1b, Ccl28, Calhm5, Ube2l6, Cbln3, Slc17a3, Piwil4,
Mad2l1bp, Nr3c2, Il17b, Btn2a2, P2ry6, Ednra, Rnase12, Ca9, Taar9, Ca1, Barhl1, Tmem45b, Cd3e, Cbr3, Arhgap28, Slc2a10, Asap1, Adam29, Gstm3, Tekt4, Scaf11, Ccl4, C2ORF73, Dsg2, Dab2,
Pxdn, Gpr161, Terf2ip, Plch1, Rhbdd3, Lyst, Cd300lf, P2rx3, Ahrr, Slmap, Auts2, Wfdc8, Igsf6, Fyco1, Trim59, Fn1, Angpt1, Fermt2, Col1a1, Fbxl5, Or56a3, Tlx1, Pask, Wfs1, Efcab7,
Glis3, Pkdrej, Cytl1, ZNF729, Satb1, Cox4i2, Aga, Cst6, L3mbtl4, Chl1, Fcgrt, Naa20, Il1f10, Cdh12, LOC730159, Knl1, Igf2, B3gnt7, Axl, Tdrd6, Ctsg, Id3, Cav1, Card11, Sgcd,
Pygm, Pla2g15, Pkhd1l1, Prrg4, Ier5, Tle3, Rgs18, Tnfsf15, Ube2i, OR11L1, Rph3al, Hlf, Pde6a, FLJ22184, Slc6a12, Apoa2, Gosr1, Gata3, Pcdha1, Ntsr2, Ddx3y, Stab1, Dcc, Rnf111, Pigw,
Rbl1, Abcb7, Lama3, Loxl4, CSHL1, Adgrf2, Tssc4, Zp2, Grp, Zbtb16, Grm2, Rspo2, Bmp8a, CYP4F22, Omd, Cdk2, Gli3, Zfp593, Sinhcaf, Mis18bp1, Vax1, Tafa2, Sun5, Podnl1, Arhgap5,
Cplx3, Epha4, Fastkd5, Il20rb, Tmem236, Arhgef16, Wnt5a, Cd44, Tcf4, Wnt7b, Adam30, Cep68, Pou5f1, Xrcc3, Nme8, Slc30a7, Tgif2lx1, Tmem221, Zfp473, Tap2, Noazfp, C7ORF62, Hdac5, Cdc25b, Adrb2,
Myadm, Dnajb8, Enam, Arg2, Satb2, Pcdhb12, Nkg7, Fcer2a, Rassf7, Eef1d, Nt5c1b, Khdrbs3, Tmc1, Pth2r, Tnfrsf19, Ptpru, Dtymk, Or51s1, Mybl1, Trib2, Bmp4, Cytip, Entpd8, Catsperg2, Rxfp1,
KIAA1804, Trpc5, Bik, Slc26a1, Wtip, Slc25a43, Fdx1, Nyx, Ccn1, Dnmt3l, Dkk1, HIST2H2BF, Hs6st3, C9ORF43, Cpb2, Tinag, Myocd, Ccl2, SAA2-SAA4, Khdrbs2, Guca2a, Cyp20a1, F3, Acot12, Cldn1,
Pole, Ccn2, Slamf6, Arhgef7, Lrit2, Serping1, Six5, Spata19, Necab1, Pcdha12, Nrp1, Itgb7, Rab8b, Zfp64, Ccn3, Abca8b, Terf2, Cd38, Chsy3, Serpinb13, Zbtb33, LOC102723545, Ccnb3, Slc39a11, Rag1,
Lins1, Wdr41, Il1rapl2, Prg2, Lhx2, Slc43a1, Htr1a, Igdcc3, Rell1, Tnfaip8l3, Alox15, Gdf5, Dok5, Arx, Ly6g6d, Rxfp2, Sco1, Ankk1, Pitx3, Nphs2, Sfrp5, Slc1a2, Lct, Crnkl1, Bpi,
Fiz1, Col18a1, Rnf43, Casp4, Crhr2, Styk1, Itgb3bp, Stk17b, Arhgap26, Lhfpl2, Thbs4, Cpt1c, Klkb1, Slc15a1, Pdlim1, Lad1, Fgf7, Pxmp2, Tslp, Polr2c, Kif15, Kif23, Ddx19a, Slc16a5, Trpv6,
Cobll1, Neurod6, Ap1m2, Heca, Atf7, Itih2, Lhx1, Spib, Alpk1, Ccdc86, Myl2, Tmem100, Brd9, Smpdl3b

Down-regulated or lower (441):
Abat Abcc2 Abhd4 Abt1 Acly Acyp2 Adam11 Adgrf5 Adhfe1 Agrn Alms1 Amotl1 Ampd2 Amy2b Ankfn1 Anln Ano10 Antkmt Apba3 Apc2 Apeh Arhgef10l Arl10 Art3 Atg9b
Atox1 Atp11c Atp5pb Atrx Avil B4galnt2 Baiap3 Bank1 Batf Bbs4 Bcl2 Bcl2l13 Bpnt2 C14ORF166 C14ORF80 C15ORF26 C15ORF41 C16ORF52 C16ORF54 C1ORF174 C1ql4 C20ORF141 C20ORF196 C22ORF23 C3ORF20
C9ORF69 Cacng4 Capn5 Casr Cat Ccdc127 Ccdc47 Ccdc66 Ccl11 Ccm2 Ccndbp1 Cdc37l1 Cdc50b Cdc7 Cdca8 Cdkl1 Cdr2 Cep120 Cer1 Chaf1a Chek2 Chordc1 Chst7 Clca2 Clcf1
Cldn12 Cnih2 Cnr2 Col16a1 Col4a4 Col6a6 Copg2 Coq7 Cox19 Cpsf2 Crebl2 Crebzf Cst8 Ctif Ctns Cxcl3 CXORF21 Cyld Cyth2 Dazap2 Dcun1d4 Dennd2c Denr Derl3 Dgat1
Dguok Dhrs13 Dip2b Dlk1 Dnai7 Dnajb4 Dnajc25 Dnajc9 Dnmbp Drc7 Drd5 Dtd1 Dtwd2 Dydc2 E4f1 Ece2 Ech1 Efhc2 Ehd2 Eif3f Enpp4 Entpd2 Epas1 Etfdh Evx1
Fam193a Fam20c Fam81b Fanci Farsa Fastkd2 Fbxw2 Fcamr Fcf1 Fchsd1 Fcna Fdps Fggy Fibp Fig4 Fmnl3 Folr2 Fpgs Frs3 Fst Gabrg1 Gabrq Gjb1 Gkap1 Glb1l
Glyat Gnb3 Gng7 Golgb1 Gpr75 Gprc5b Gpx2 Gpx3 Grhl2 Gtf2ird1 Gtf3c5 Gtf3c6 Hadha Hadhb Hapln2 Hexim2 Hgs Idh2 Ift52 Igf2r Immt Iscu Isl1 Itgav Itpkb
Jkamp Jund Kash5 Kcnj10 Kcnt1 Kctd20 Kif13a Kifc3 Klhdc8b Klhl1 Klhl29 Klhl9 Klk6 Lancl3 Ldlr Lgi3 Lin28b Lin54 Lipt2 Lmcd1 Lmf1 LOC101929469 Lpcat1 Lpin1 Lrp2bp
Lrrc27 Lrrc8c Lrtm2 Lss Lyrm4 Mab21l2 Magohb Mapk15 Mapt Mbip Mesd Mgarp MGC50722 Mid1 Mknk1 Mmel1 Mmp15 Mmp7 Mpnd Mrpl19 Mrps2 Msh5 Mtor Mttp Musk
Mxd3 Myh10 Nanos1 Nanos3 Nap1l4 Nat1 NAT6 Nav1 Ndufaf1 Neil1 Nenf Nfasc Nfatc1 Nfatc2 Ngrn Nherf2 Noc3l Nog Myc Nol7 Notch4 Nrg2 Nrip2 Nsfl1c Nsrp1
Nsun4 Ntaq1 Oasl2 Olig3 Onecut1 Orai1 Osbpl5 Ostc Ostm1 Padi2 Pappa2 Paqr5 Parn Pcdha7 Pcyox1l Pdcl3 Pdyn Peg10 Pgk1 Pgrmc2 Phactr4 Phb1 Phf6 Phlpp1 Phlpp2
Pik3r4 Pink1 Pkn2 Plbd2 Plcb4 Pld5 Plekhm3 Plg Plin3 Plk3 Plp2 Poldip3 Polg2 Polr3d Ppfia1 Ppm1n Ppp1r3f Ppp2r1a Ppp4c Ppp4r1 Prdm4 Prdx5 Prkar2a Prkca Prkch
Prpsap2 Psma6 Ptbp2 Ptk6 Pym1 Qtgal Rab37 Rala Ranbp17 Rassf6 Rassf8 Rbbp6 Rem2 Ret Ric8b Rassf4 Rit1 Rnf152 Rpp30 Rusc1 Samhd1 Sat1 Scg2 Scn10a Scrn2
Septin4 Sfrp2 Shld2 Sigirr Sik3 Sin3a Skp1 Slbp Slc18a2 Slc25a25 Slc25a34 Slc30a9 Slc35d2 Slc38a10 Slc45a4 Slc5a9 Slc6a11 Slc8a3 Smtnl2 Snrnp48 Sorcs1 Sorl1 Sos2 Sox10 Sox15
Sox5 Spag7 Spats1 Srd5a3 Srp72 Srsf1 Sufu Synpo2l Syt4 Tafa5 Tapbp TAS2R16 Tasp1 Tbc1d10c Tbk1 Tbx2 Tcerg1l Tead4 Tektl1 Tex13b Tfap2d Tfpi Tgds Timcc Timm23
Tinf2 Tjp3 Tkt Tll2 Tm4sf20 Tm9sf4 Tmbim1 Tmc4 Tmem41b Tmem59 Tmem67 Tmem87b Tmf1 TNFRSF10A Tnks Top1mt Top3a Tprg1l Traf5 Trex1 Trim26 Trim39 Trim56 Trip11 Trnt1
Tspan7 Tssk4 Tubgcp3 Txndc8 Tyk2 Tyw3 Ube2o Ube2v1 Ubr4 Ufsp1 Ugt8a Upk1b Usp27x Usp6nl Vapa Vars1 Vasp Vat1 Vat1l Vegfb Veph1 Vps4b Wdr35 Whamm Wipi2
Ythdc1 Zbtb7b Zdhhc22 Zfhx3 Zfp1 Zfp202 Zfp217 Zfp276 Zfp30 Zfp385a Zfp462 Zfp521 Zfp608 Zmpste24 ZNF208 ZNF91
